Organism: Homo sapiens
Source: miEAA, NPInter precursor

microRNAs (1):
hsa-mir-30c-1

microRNA set: SUZ12
